microRNA set: protein geranylgeranylation (GO:0018344)
Species: Mus musculus
Database: miEAA, GO Annotations indirect mature

microRNAs (29):
mmu-miR-101a-3p mmu-miR-7b-5p mmu-miR-1904 mmu-miR-1950 mmu-miR-495-3p mmu-miR-32-5p mmu-miR-92b-3p mmu-miR-101c mmu-miR-3473c mmu-miR-1895 mmu-miR-126a-5p mmu-miR-92a-3p mmu-miR-1192 mmu-miR-770-5p mmu-miR-544-3p mmu-miR-669g mmu-miR-101b-3p mmu-miR-298-5p mmu-miR-767 mmu-miR-335-3p mmu-miR-3089-3p mmu-miR-717 mmu-miR-363-3p mmu-miR-367-3p mmu-miR-25-3p
mmu-miR-30e-5p mmu-miR-690 mmu-miR-3097-3p mmu-miR-709
